Organism: Homo sapiens
Source: DisGeNET, all sources
Class: Anatomical Abnormality

Score below 0.1, mostly text-mined (6):
AMD1, AMD1P2, DECR1, ERG, PLXNA2, VEGFA

Disease: Vitreomacular adhesion
UMLS: C2748203
